glucan 1,6-alpha-glucosidase activity
Sus scrofa, Gene Ontology annotations

Catalysis of the hydrolysis of (1->6)-alpha-D-glucosidic linkages in (1->6)-alpha-D-glucans and derived oligosaccharides.

Identifier: GO:0043896
Synonyms: glucan-1,6-alpha-glucosidase activity
Parent terms: is a alpha-glucosidase activity
Aspect: molecular function
Evidence codes: IEA electronic annotation

Genes annotated directly (1):
- GAA (alpha glucosidase): enables, IEA
